Organism: Mus musculus
Source: Gene Ontology annotations
Aspect: biological process
Evidence codes: IMP mutant phenotype; ISO sequence orthology

Genes annotated directly (2):
- Rab3a (RAB3A, member RAS oncogene family): involved in, IMP (occurs in hippocampal neuron) PMID:9194562
- Stxbp1 (syntaxin binding protein 1): involved in, ISO

GO term: evoked neurotransmitter secretion
Neurotransmitter secretion that occurs in the presence of the action of a secretagogue or a presynaptic action potential.
Identifier: GO:0061670
Synonyms: stimulus-dependant neurotransmitter secretion
Parent terms: is a neurotransmitter secretion
